Fanconi Bickel syndrome
Homo sapiens, Enrichr library Rare Diseases AutoRIF ARCHS4 Predictions

Set type: genes associated with a disease
Resource: https://amp.pharm.mssm.edu/geneshot/

Genes (200):
NUSAP1, NCAPD2, POLA2, KIF2C, MELK, NSD2, MCM7, DARS2, CDC25A, TIMELESS, ORC1, BLM, SKA3, ATAD5, POLD1, NUP188, KIF23, FANCD2, IARS1, HJURP, LBR, CKAP5, ATAD2, HNRNPF, PA2G4,
E2F2, HELLS, HEATR1, DSCC1, DHFR, PRC1, TSR1, DNAJC9, AHCY, NCAPD3, RRM1, SNX5, CIP2A, HMGB2, CCT5, DNMT1, G3BP1, STIL, GART, EXO1, SRSF1, CDC25C, AK2, E2F1, NOP14,
NUP153, CLSPN, ARHGAP11A, KIF11, MKI67, RFC5, RAD54L, LIG1, PAICS, NCAPH, MTHFD1, UHRF1, MASTL, PFAS, CAD, NUP205, CDT1, TTF2, CDC6, MYBL2, TMPO, DEK, DDX11, INCENP, RACGAP1,
VRK1, RAD18, UBA2, TOPBP1, NUF2, KIF15, RCC2, TCF19, LRPPRC, KIF14, KIF4A, LMNB1, PLK4, RRP1B, DTL, CEP85, SSRP1, TYMS, TOP2A, MAD2L1, DEPDC1, CTPS1, GINS2, RFC3, CCT3,
NDC1, EIF3B, XRCC5, PKMYT1, XPO1, IQGAP3, FBXO5, FOXM1, PRKDC, CDC45, MCM10, BUB1B, MCM6, MCM5, ZWINT, BRCA2, CENPU, ZNF367, TICRR, PCNA, NUP210, E2F8, RAD51AP1, RBM15, RFC4,
SF3B3, RP11-22B23.1, CNOT1, ESPL1, HSPD1, ASPM, SUPT16H, SRSF2, KIF20B, ANAPC1, ABCE1, CCT6A, ESCO2, POLQ, NUP155, MCM4, NPM1, MCM8, TFDP1, CCNA2, UNG, CHAF1A, SPAG5, SMC1A, KNTC1,
NCAPG2, RCC1, SMC4, DHX9, DDX21, SMC2, KIFC1, ERCC6L, TTK, BRCA1, WDR76, TPX2, POLA1, MCM3, FANCI, GINS1, TACC3, ECT2, FEN1, RFWD3, SKP2, NOLC1, SHCBP1, RRM2, PARP1,
SERBP1, NCAPG, MSH2, SHMT1, POLE, WDHD1, DIAPH3, XPO5, CDCA5, NAA50, KIF22, RUMY4, CDCA2, SYNCRIP, IPO5, DKC1, KIF20A, HNRNPU, MCM2, CCNF, CDCA7, CSE1L, HASPIN, BUB1, NEMP1
